Compounds and their targets, DGIdb
Organism: Homo sapiens

NSC-748118: MAPK3 (DTC); MAPK1 (DTC)
NSC-753574: MAPK3 (DTC); MAPK1 (DTC)
ARISTOYUNNOLIN A: MAPK3 (DTC); MAPK1 (DTC)
VOLVALERENAL D: MAPK3 (DTC); MAPK1 (DTC)
MADOLIN T: MAPK3 (DTC); MAPK1 (DTC)
PESUDOGINSENOSIDE RP1 METHYL ESTER: MAPK3 (DTC); MAPK1 (DTC)
NSC-748113: MAPK3 (DTC); MAPK1 (DTC)
SPINASAPONIN A METHYL ESTER: MAPK3 (DTC); MAPK1 (DTC)
VAN-10-4-eluting stent: MAPK3 (TTD); MAPK1 (TTD)
ASN007: MAPK3 (inhibitor; ChEMBL, TTD); MAPK1 (inhibitor; ChEMBL)
5-(2-PHENYLPYRAZOLO[1,5-A]PYRIDIN-3-YL)-1H-PYRAZOLO[3,4-C]PYRIDAZIN-3-AMINE: MAPK3 (inhibitor; GuideToPharmacology); MAPK1 (inhibitor; GuideToPharmacology)
XMD8-85: MAPK7 (DTC)
AX15836: MAPK7 (inhibitor; GuideToPharmacology)
BAY-885: MAPK7 (inhibitor; GuideToPharmacology)
XMD17-109: MAPK7 (inhibitor; GuideToPharmacology)
BIX02189: MAPK7 (inhibitor; GuideToPharmacology); MAP2K5 (inhibitor; GuideToPharmacology); TGFBR1 (inhibitor; GuideToPharmacology)
CARDAMOMIN: MAPK8 (DTC); MAPK9 (DTC); SMAD3 (DTC)
PMID25991433-Compound-Eb: MAPK8 (TTD)
PMID25991433-Compound-O1: MAPK8 (TTD)
PMID25991433-Compound-E3: MAPK8 (TTD)
PMID25991433-Compound-E4: MAPK8 (TTD)
PMID25991433-Compound-G1: MAPK8 (TTD)
PMID25991433-Compound-K1: MAPK8 (TTD)
PMID25991433-Compound-N1: MAPK8 (TTD)
PMID25991433-Compound-E1: MAPK8 (TTD)
PMID25991433-Compound-E2: MAPK8 (TTD)
PMID25991433-Compound-G4: MAPK8 (TTD)
PMID25991433-Compound-L1: MAPK8 (TTD)
PMID25991433-Compound-Q1: MAPK8 (TTD)
PMID25991433-Compound-E5: MAPK8 (TTD)
PMID25991433-Compound-G2: MAPK8 (TTD)
PMID25991433-Compound-G5: MAPK8 (TTD)
PMID25991433-Compound-H1: MAPK8 (TTD)
PMID25991433-Compound-H2: MAPK8 (TTD)
PMID25991433-Compound-H3: MAPK8 (TTD)
PMID25991433-Compound-K2: MAPK8 (TTD)
PMID25991433-Compound-N3: MAPK8 (TTD)
PMID25991433-Compound-A6: MAPK8 (TTD); MAPK9 (TTD)
PMID25991433-Compound-D1: MAPK8 (TTD); MAPK9 (TTD)
PMID25991433-Compound-A2: MAPK8 (TTD); MAPK9 (TTD)
